Organism: Homo sapiens
Source: miEAA, miRTarBase mature

microRNAs (25):
- hsa-miR-124-3p
- hsa-miR-1249-5p
- hsa-miR-184
- hsa-miR-3714
- hsa-miR-4510
- hsa-miR-4747-5p
- hsa-miR-516b-5p
- hsa-miR-518c-5p
- hsa-miR-5196-5p
- hsa-miR-605-3p
- hsa-miR-6127
- hsa-miR-6129
- hsa-miR-6130
- hsa-miR-6133
- hsa-miR-6515-5p
- hsa-miR-6731-5p
- hsa-miR-6760-5p
- hsa-miR-6797-5p
- hsa-miR-6808-5p
- hsa-miR-6873-5p
- hsa-miR-6893-5p
- hsa-miR-8085
- hsa-miR-873-5p
- hsa-miR-940
- hsa-miR-9500

microRNA set: PPP1R13L
